GATA2_CHEA
Homo sapiens, Enrichr library ENCODE and ChEA Consensus TFs from ChIP-X

Set type: target genes near binding peaks of a transcription factor in ChIP experiments

Genes (772):
TRAM2, DGKD, SYNRG, BCAR3, PTGR2, PTTG1IP, RYBP, RHEX, LASP1, NFE2, CDK15, MAMDC2, STARD8, S1PR1, SHE, FNBP1L, MCPH1, ELOVL5, DTL, HMGB2, HMG20B, CNNM2, FAM32A, TNFSF10, CEBPE,
AGAP3, SORBS1, PDZK1IP1, DOCK5, NFIB, CCPG1, MICAL2, RALB, CAB39, PIK3R1, ACAD10, TGM2, TLE3, ANPEP, TSPOAP1, STK39, SPI1, CFLAR, CLCN3, NOL4L, CSGALNACT1, GPR137, E2F2, VTI1A, GPR108,
EXOG, ACTBL2, PIP5K1B, PLCB4, FAM110A, KRT18, HPCAL4, VPS37A, HDAC7, BMS1, CRYBA4, MAGI1, ZNF77, SMYD3, ECE1, ORAI3, PKP1, RFX1, ARHGAP23, KLF9, SLC2A6, PTK2B, IRF2BP2, ART4, LSM11,
PTPRF, BEND7, PIK3C2A, P2RY2, NCOA4, NT5DC4, FIS1, RPS6KA2, ENKUR, CFAP161, MAPK13, ASIC4, PICALM, VAMP4, PSPH, EFCAB14, IFFO1, CWC27, QPCT, TEX2, H2BC8, AP1M1, RAB11A, DUSP10, HDAC11,
HTT, ABCG1, UBTD1, VAV2, LMNA, CEBPB, SRCIN1, ST3GAL1, RBM27, JCAD, OXTR, WDR1, RPP25, RPS9, BCL2L1, SRP72, LPAR5, B3GNT2, ART3, ATP8A2, GATA6, RNF170, LMX1B, TNRC6B, GPR137B,
HLTF, MAP3K14, PIP4K2A, TENM4, MRTFA, PPP1R21, DOCK9, FBL, FLI1, MEF2C, PLIN5, TKFC, TBC1D22B, AMN1, TMCC2, MBOAT7, ADGRE1, ZDHHC7, TGFB2, CREBBP, RHOG, CDC5L, VAV3, TFR2, RNF130,
HMGN2, ATG4C, SAMD14, JUN, RREB1, MFSD12, SEC16B, ZNF414, SPATC1L, DHRS3, F3, ATP1A1, NABP1, MRPL1, PCK2, SORBS2, NAV2, ADGRA1, GATA1, SLC9A1, AHNAK, SFXN3, PNMT, GP9, ASCC2,
C1GALT1, ELMOD2, RAPGEF2, RNF138, RNF220, ISCA2, TRPC3, PRPSAP1, CRB2, PRKAB1, KLF6, MYH9, ATP8B2, COTL1, USP48, CAPN2, BAHCC1, ARHGAP12, ATP1B3, SHANK3, TXNRD2, COL23A1, PLEKHM3, SCAF11, SCAMP5,
SLC20A1, RABEP2, PHLDB3, FAM124B, KLHDC7A, CNOT7, LRRFIP2, IMPA2, FAM181B, PRKCQ, EPHB4, MAD2L1BP, SLC36A1, AGO2, FRMD4A, MIDEAS, ZNF823, KCNN4, RAB33A, SH2B3, FOS, GFI1B, AGPAT3, CHD3, ZFPM1,
SLC4A1, TNFRSF14, MAPKAPK3, DRC8, PRXL2A, PKIG, LNPK, BCOR, CXXC5, GPR39, NIPSNAP1, CCSAP, NHSL3, MLLT1, ABCB11, IL4, CREB3L1, RUNX1, CDC14A, CHPT1, GATA2, GMPR, VWA8, ADCK1, MTRFR,
GADD45A, SPNS2, HTR4, HPSE2, FAM117A, ZHX2, ITGA2, GFOD1, SH3PXD2A, SSH1, IFNGR2, CMPK2, F11R, MMP2, FURIN, CERS2, EFHD2, MLXIPL, VPS37B, AKAP5, SGMS1, ARHGDIB, TXNIP, CHST11, DHRS1,
SYNJ2, NNMT, BNIP3L, GCNT2, RTBDN, HDGF, CLDN14, CYP27B1, ATXN7, UQCR10, MAP3K5, USP54, TBL2, DUSP2, GRK6, GALNT10, PDCL, ICAM2, GLP1R, RBFA, IL12RB2, STK11, RAB20, TMEM135, USF1,
ATP6V0E1, SEMA4D, TAB3, PLXNB3, USP6NL, TPM4, SH3GLB2, IL9R, NPHP4, ZNF546, LRIG2, PLSCR2, GADD45G, BCAS1, JUP, DEGS1, ITPR1, COG6, TNFRSF1A, MAT2A, NR3C1, WNK4, NINJ1, NSMCE2, CHD1L,
ZNF354A, MYO18A, GPAT3, PGBD2, TLE6, MNDA, CCDC12, ARAP3, ENG, TCF3, EEF1A1, MYL4, CPSF4L, BTG2, PPP2R5A, IGSF3, TRAF4, FADS2, EHBP1, MCM3, DLGAP1, GPX1, KLF2, RXRA, ABHD2,
SHANK2, SYNPO, SUPT4H1, ARV1, HIVEP1, TUBA1C, SUSD1, SSBP3, SLC1A5, NFYB, RBM15, HK1, SEC14L2, EDARADD, SYNC, SLC7A5, H4C4, PPA1, ARID1A, ANKRD27, OLFM2, TNPO2, LYL1, TANC1, UBALD2,
IL13, CMAS, EYA2, SLC22A23, URM1, CLIC4, ERMN, CSF3, ASIC1, ABCG5, TM6SF1, TBL1XR1, LTV1, EDN1, IL1R1, ST8SIA6, MAPKAPK2, ELMO1, SPTAN1, BARHL2, PIK3CA, DOK2, ADAM11, ACSL6, HOXC12,
TMEM107, TLCD4, ZNF670, SLC35F3, PDE4DIP, SOX5, SLC35B4, TNFAIP8, ADAT1, MBNL1, C5orf24, ATF6, RAC2, PPFIBP2, SLC45A3, ZNF792, AP2A2, RAPGEF5, TAOK3, MYO1C, ACSF3, ARSA, DLK1, KSR1, DAPK1,
MAPK14, ACTN4, GSR, TMEM64, MXI1, ZNF669, EGFL7, CHEK2, CAPZA2, CAPN13, ATOSB, EDEM1, PLCG2, CTTNBP2, RASGRP4, DNAJB8, DDX41, HCFC2, MPHOSPH9, LAMB1, PHF12, IKZF1, ASB1, AUH, CPEB4,
MICALL2, UBXN11, DLC1, LSMEM1, MTMR2, P4HA2, NOS3, MAN2B1, C8orf76, INKA2, DNAJC16, ATP5IF1, MTSS1, RNASET2, TBC1D24, ITSN1, CRYBG1, METTL6, ZFP36L2, MCFD2, GRAP2, CA14, PISD, CRIP1, ZMIZ1,
SPECC1, OTUD5, IL10, S100A11, NARF, INPP5D, PCGF1, UBXN10, ZNF180, IGF1R, GNAQ, PRKCB, ERRFI1, CBFA2T3, UCA1, BCDIN3D, B3GNT8, OXNAD1, TSPAN5, PKDCC, TRIM56, MYORG, HSPA13, INTU, ABHD5,
PSAP, DHH, MAPRE2, BRD3, IDS, GRAMD4, ST3GAL2, ITGA8, IL16, POLR3GL, UMODL1, RHAG, DCAF6, NOCT, CSF2RB, MNMIP1, ICAM5, GRB2, PALD1, AMPD3, TESPA1, GALNT2, KMT5C, PPP1R9B, OBSCN,
PDXK, WWP1, PDE2A, LRFN2, LIPA, CTNNBL1, PRKRIP1, ARHGAP28, SCGB1A1, MAP2K3, ACHE, SH2D3C, DHRS7B, DPY19L3, INO80C, CFAP263, FKBP1A, SRRM1, IL6R, TMEM9, PIK3IP1, CPNE2, KLC2, MGLL, DDC,
KMT5B, RASA3, FSTL1, ACOT7, CNKSR1, FZR1, RNF217, GASK1A, ERI3, TRIB1, SLC37A1, NFATC1, ALDH7A1, SH3BGRL3, RAB4A, HLX, LONRF2, HYDIN, ALAS1, IER2, ZNF521, CDH5, CHRNA9, EHD1, CXCL2,
CCDC91, MARK4, RSBN1L, COL18A1, ACVRL1, ZMAT4, TMEM106B, KRT80, CCND3, SLC32A1, CPOX, PIM1, HSPG2, IYD, EEIG2, PDCL3, DIAPH3, IER5, CDKN1A, KDM4B, AAK1, CYB561, MOB1B, CDYL, HHEX,
SREBF2, CACNA1C, HMGXB4, BNC1, STX1A, SEC14L1, RFX2, DYDC2, MFSD1, PLXNA1, TAL1, DLL1, LOC100049716, SMARCA5, ADAR, NEK8, DLD, DYSF, CIT, AXIN1, CLPB, TMEM217, DCTN6, SLC26A8, RGS3,
DNAJB2, MELTF, SERPINE1, CMTR1, BST2, CTDSP1, EAF1, STIM1, FOXK2, ELL2, SYF2, GATA5, ZNF692, RAB11FIP1, NIF3L1, LDLRAD3, RNF187, ABCC1, FBLN2, FHL2, XKR7, KIAA0513, CD34, DDR1, MITF,
ZMYND8, E2F3, SLC35C1, SDE2, SH3BP5, DENND4A, MEF2D, ST7, CMKLR1, PTP4A2, KDM1A, ZBTB38, FGFR3, ETV3, ATP6V0A2, GPN3, EPM2AIP1, SCMH1, PI16, IRF8, EPHX2, SLC2A12, FHL3, CD59, JARID2,
ELOVL6, CCT6B, HINT1, DHCR24, PSMD3, SERP2, MAP4K4, EPHA2, TMBIM1, DUSP5, ICA1, LYZL4, NSUN6, ADIPOR1, AMFR, PKM, MED13L, CCM2, TSPAN32, TIPE1, LMF1, LAPTM5, ZG16B, CLEC16A, FAM20B,
CCRL2, PARVB, INF2, STK40, CTR9, PTAFR, PCSK6, PRIMPOL, PACSIN2, CLN8, CLDN10, PPIF, ATP10A, PAFAH2, GNS, EGLN3, PTGS1, NEAT1, UROS, CALM2, YIF1B, LEPR, RNF213, CCR7, ZXDC,
CHD9, TMPRSS7, ARL6IP5, DOCK8, PDCD4, RCSD1, EFNA3, ZNF609, EZH1, HES1, GNA12, HNRNPL, LCNL1, ATP1B1, PPP1R15A, GPRIN1, ZBTB16, INSIG1, PDCD1LG2, USP22, MIR142, ACVR1B, KIF14, SEPTIN9, LAT,
COPZ1, WDR20, PTPN7, PIK3AP1, CDC42EP1, MAP3K2, WBP2, SLC26A5, SLC30A10, RHOH, CDK18, POLR3B, PPCDC, TRAPPC9, DDIT4, ZFPM2, HLA-E, ARMC9, BLM, PPARD, CYLD, FUT8
